Organism: Rattus norvegicus
Source: Rat Genome Database disease ontology annotations
Evidence codes: ISO sequence orthology

Genes annotated directly (1):
- Chsy1 (chondroitin sulfate synthase 1): ISO from CTD; ISO from OMIM; ISO from ClinVar PMID:21129727

Disease: temtamy preaxial brachydactyly syndrome
A syndrome that is characterized by brachydactyly, hyperphalangism of digits, facial dysmorphism, dental anomalies, sensorineural hearing loss, delayed motor and mental development, and growth retardation and has material basis in homozygous mutation in the CHSY1 gene.
Identifier: DOID:0050814
Synonyms: CHSY1-RELATED CONDITION; Preaxial brachydactyly syndrome, Temtamy type; TPBS
Parent terms: is a brachydactyly; is a autosomal recessive disease; is a intellectual disability; is a syndrome; is a Mouth Abnormalities; is a Deafness; is a Tooth Abnormalities
